# endoribonuclease complex

Organism: Homo sapiens
Source: Harmonizome dataset GO Cellular Component Annotations 2023
Set type: cellular component
Association: gene-cellular component associations from curated gene annotations
Measurement: association by literature curation

A protein complex which is capable of endoribonuclease activity. (Gene Ontology, GO_1902555)

Genes (18):
AGO1, AGO2, AGO3, AGO4, DHX9, DICER1, POP1, POP4, POP5, POP7, PRKRA, RPP25, RPP25L, RPP30, RPP40, TARBP2, TSN, TSNAX

Link: http://amigo.geneontology.org/amigo/term/GO:1902555
